# CCCAGGG

Organism: Homo sapiens
Source: miEAA, miRBase Seed family mature

microRNAs (2):
- hsa-miR-1915-3p
- hsa-miR-6764-5p
